# Med26 (mediator complex subunit 26)

Organism: Mus musculus
Source: TFLink, small- and large-scale evidence

Targets (2747):
Trim13 Mterf4 Hspa4 Imp4 Rps15a Ebna1bp2 Ahctf1 Accsl Rad1 Rfx7 Dguok Aars2 Arl2bp Cox8a Chchd2 Erich1 Dusp1 Zfp518a Dclre1a Ube2b Fbxl12 Golga1 Chd8 Smim17 Slc25a5
Emd Timp1 Ccn2 Nabp1 Ppp4r3b Cyp4f16 Kif2c Tmem97 Psmc2 Oxa1l Nr1h3 Xrcc6 Ttk Cebpz Acbd5 Rbm12 Med27 Snrnp70 Haus5 2310057M21Rik Nprl3 Tmem177 Zfp13 Zfp850 Zbtb41
Atp6v1g2 Gm26938 Akap12 Vdac3 Kif4 Bdp1 Tbc1d19 Tmem38a Cenpc1 Fancb Ttc9c Cdc14a Faf2 Higd2a Ppp1cc Washc4 Nde1 Ppp2r3c Bet1l Letm2 Nt5dc1 Fggy Abcf3 Mettl15 Mcl1
Dph5 Aste1 Pde12 Psma6 Asah1 Mrpl39 Pate2 Myo10 Asnsd1 Agk Hsp90b1 Tmem161b Zmiz2 Cep57l1 Cipc Mkx Fam107b H2ac22 Nop58 Tgif1 Sbno1 Uhrf2 Dtx2 Atp5f1b Cops3
Rttn Cdk19 Pnkp L3hypdh Emc10 Actr3 Mrpl44 H4c1 Gripap1 Rnf17 Acot8 Gtf3c5 Prps1l3 Actb Zfp809 Ate1 Tdg Dele1 Zfp512 Sos1 Gnas Scand1 Zfp599 Ube2d3 Zfp369
Oas1e Harbi1 Tle4 Top3b Tzmp1 Nxf3 Trmo Cenpw Bin3 Snrpb2 Jmjd1c Lamtor3 Lsm2 Nid2 Ddias Ttc4 Osgepl1 Kansl1 Plaur Arl5b Ikbkg Fblim1 Arid3b Zfp738 Ppp1r10
Gnl3l Ubl5 Atxn7l2 Stk40 Psmg4 Cant1 Tnpo2 Trim17 Prkx Calm3 Taf8 Bloc1s6 Wdr44 Prrc2c Dek Eef1b2 Tubb5 Tbc1d13 Ints7 Rpl10a Nudcd2 Tmem258 Ilf3 Cul4b Cdc37l1
Dcakd Mrpl15 Zbtb26 Fem1c Odad4 Nsl1 Clta Msh2 Sdf4 Piga Psmd1 Fanci Cdk12 Sde2 H2bc27 Mutyh Rab21 Pex19 Klhdc10 Tm9sf5 H2ac4 H2ax Cyp4f13 Nras Tmem179b
Rps19 Pecr Uqcc6 Zfp260 Rpl18a Fndc3a Ipmk Arih2 Vma21 Mrps12 Pfdn1 H1f1 Copg1 Mpp7 Exo5 Cnot10 Ifitm7 Trpm7 Tuba4a Rpl37a Clasp1 Mgmt Cks1b Zfp119a Rlf
Zfp207 Dhcr24 Ier5 Glmp Smad7 Sir2l1 Gtf2a2 Ergic2 Pus3 Atp6v0e Pknox1 Mrpl46 Serbp1 Smc3 Lsm5 Psmd13 Ift46 Grn Ift56 Nek11 Skp2 Gm14305 Cdc40 Nip7 Paxip1
Anapc10 Tbrg1 Rxrb Zfp950 Haus8 Arfgap2 Tnfrsf12a Eapp Auh Rhbdd3 Smdt1 Marcks Scrn3 Morf4l2 Psmb1 Pmaip1 Eloc Hsp90ab1 Tnpo3 Rbm5 Iah1 Tvp23a Trappc12 Ankmy2 Adam17
Rpl28 Stmn2 Desi1 Zfp951 Rab24 Eif3g Nt5dc3 Tmem126b Ubr5 Dync2h1 Hikeshi Son Zfp180 Fam13b Shpk Nt5c3 Zfp943 Urb2 Slc25a11 Fzd5 Eipr1 Mtfr1 Mettl27 Dpy19l4 Med13
Rpsa Ncapd2 Dyrk3 Ptdss1 Alg13 Rad51c Rpl9 Gosr1 Kat6b Sec23b Cars1 Taf13 Ric8a Isg20l2 Zfp947 Pola1 Ninl Nmd3 Slc1a3 Kif20b Twnk Lrpap1 Nsdhl Trmt6 Dot1l
Acot13 Pin4 Srbd1 Ogfod1 Tsen15 Poln Mrpl10 Parg Mrps14 Pdhx Arrdc3 Zc3hc1 Tmem18 Rbm14 Zc3h3 Vapa Cdk13 Acadm Zfp229 Ints6 Prpf18 Lrrc31 Slc68a1 Mtln Puf60
Cd1d1 Cep120 Pcna Styxl1 Chtop Zfp981 Tex13b Wdr11 Slc49a4 Blm Gm28044 Ptrhd1 Tbp Ino80 Tollip Tmem109 Rpl15 Naa25 Orc4 Klhl12 Ifnar1 Wfs1 Csnk2b Zfp57 Rab1a
Kctd3 Lsg1 Prcc Sash1 Cwf19l2 Mrps18b Pacrgl Wdr89 Tigar Med7 Trappc6b Fnta Timeless Mesd Nrdc Bacc1 Wdr13 Crkl Srcap Psmd12 Pes1 Mcm4 Smc2 Ift70a1 Tssk6
Nemf Pnpt1 Snapc1 Ppat Dffb Cd2bp2 Knop1 Agpat5 Mtdh Nfu1 Rpl27 Zwilch Ackr3 Nfya Fam76b Fkbp7 Gabarap Pold3 Pde4d Lrrc58 Odc1 Leprotl1 Mgarp Nudt1 Mrps17
Bpgm Mre11a Hcfc1r1 Cul3 Enpp3 Fam174c Commd1 Hap1 Cep63 Trim27 Cfap57 Ttll5 Zfp101 Scamp2 Smim7 Blzf1 Sumf1 Dph3 Trim6 Blcap Spty2d1 Nudt21 Mtbp Zfp617 Ugdh
Rpl35 Ewsr1 Vamp1 Dnaja3 Abce1 Zfp560 Ppig Setdb2 Dclre1c Leo1 Zfp292 Atpaf2 Commd9 Trpm8 Slc25a40 Fundc1 Parpbp Mettl28 Sec16a Pms1 Agbl5 Id1 Sox4 Eif4e Eif1b
Ska2 Ncaph2 Spp1 Ddx1 Utp15 Vma22 Calm1 Pdss1 Pnrc2 Ing3 Dhx15 Gm6871 Zfp961 Tstd2 Naa38 Prdx4 Mccc1 Polr1c Bzw2 Eif2s2 Chek1 Trmt112 Zfp217 Yars2 Tmem11
Mettl2 Lamtor4 Ctsd Zfp457 Rps21 Psmd14 Zfp1005 Clptm1 Cnst Upf2 Mapre1 Sem1 Rps20 Sec62 Tmem242 Med16 Tnpo1 Coxfa4 Noc3l Zfpl1 Pspc1 Wbp11 Lrrc40 Zfp84 Eaf2
Mrpl1 Rad54l2 Exosc9 Pdcd2l Psmd2 Tnks Ankra2 Cln8 Acad11 Cep20 Rfx3 Ash2l Lyrm7 Apoe Ercc6l2 Aen Nme7 Dock9 Aldh6a1 Cep57 Vps45 Serac1 Fpgt Rfwd3 Tmem131
Zfp382 Ppp1r7 Resf1 Nlgn2 Kcnn2 Timmdc1 Abt1 Gdap2 Oxnad1 Utp6 Mcm3 Uxt Trav6-3 Zfp345 Eif5 Zfp27 Ppih Cdt1 Pcf11 Atp5mf Trappc1 Npm1 Dzip3 Eif3b Plekhm3
Calr Zfp953 Mrps22 Cog8 Gpr19 Ubtd1 Nrde2 Zfp977 Tmx1 Fkbp15 Ndufa1 Ube2i Sltm Tent2 Rab5a Csnk1a1 Chd1l Epha2 Xrra1 Kbtbd2 Ccng2 Setmar Cript Med30 Derpc
Rnf167 Plekha4 Stard4 Gdi1 Dkc1 Zfp407 Iscu Wdr83os Sugp2 Pals2 Cdkn1a Chek2 Gfpt1 Nipbl Aurka Prkra Hnrnpm Rbm12b2 Dhx35 Prrc2a Herpud2 Tra2a Bbs4 Commd8 Map2k5
Cox6b1 Stard3 Ranbp3 Ier2 Sf3b3 Ost4 Tex14 Eif3j1 Srd5a1 Nhp2 Csnk2a1 Snapc5 Sfswap Lims1 Tmed1 Zfp866 Ppp1r21 Emc7 Slc10a3 2610318N02Rik Ssr4 Asrgl1 Mbnl2 Nemp2 Rab3gap1
Taf3 Ptprk S100a11 Airim Luc7l2 Srsf11 Ccdc12 Snrpn Zmym4 Kdm4c Junb Mrto4 Mcts2 Rab13 Ino80e Cwc27 Ddx50 Hltf H2az1 Mapk1ip1l Rad54l Txn1 Gpbp1l1 Aspm Cdk16
Asns Toe1 Arid5a Eif4enif1 Asb15 Cct3 Lrrc49 Qars1 Chmp7 Trp53 Hspa14 Tomm70a Psenen Eif2ak2 Lmf2 Dcaf17 Ppt1 Vpreb1a Rab3gap2 Zfp74 Eef2 Hspbp1 Prr11 Tfb2m Dgcr6
Stk11ip Zfc3h1 Rpl31 Mrpl42 Srebf1 Mast4 Tmbim6 Bcas3 Hist1h2ap Cald1 Smndc1 Txnl1 Mphosph10 Mcee Casp2 Ostm1 Pop7 Eml6 Abraxas2 Zfp524 Nanog Prorsd1 Deaf1 Gspt1 Cbx5
Dnajb11 Sdcbp Atad2 Taf4b Caml Usp38 Dad1 Rplp2 Ddx42 H2ac6 Mphosph9 Zfp942 Mrps25 Trmt1 Cutc Bola1 Atp5mc1 Sulf1 Ppp4r3a Slc7a1 Pak4 Tcf4 Wdr53 Cstf2t Mtor
Btbd10 Rabl3 Hcfc1 Ccdc138 Spc25 Cwc22 Rsu1 Rps27 Bmp8a Tada3 Cox7b Slc9a1 Cpne1 Mttp Rpl8 Tiparp Dlg1 Mcat Pcid2 Snx13 Bcl6 Rptor Umad1 Fkbp9 Cenph
Nsmce1 Phkb Fbxl5 Ogg1 Commd1b Zfp667 Zfp622 Eif3f Rad51b Spcs3 Dyrk1b Wrnip1 Tut7 Lars1 Smim19 Mcm7 Jpt1 Stam U2surp Rabggtb Larp7 Lig4 Tcerg1 H2ac7 Pcnt
Zfp157 Ppp1r9a Cep295 H2ac8 Thap1 Trappc11 Czib Ippk Dcaf13 Spc24 Phip Primpol Phb2 Synj2bp Tdh Rpain Cnbd2 Rps7 Ift74 Hnrnpab Arhgap1 Cyp4f17 Sh3bp4 Cherp Rab34
Nop53 Nedd8 Hacl2 Calm2 Med19 Erg28 Rtf2 Aurkaip1 Stt3a Them4 Trappc2b Trib1 Vdac2 Spdl1 Pif1 Bltp3b Rlim Tomm6 Zbtb44 Ccdc77 Rbm33 Adar Zfp940 Pias4 Ndufaf4
Atp5f1c Ppp1r15a Tceal8 Trub1 Mfap1b Fen1 Vps25 Ddx49 Herpud1 Mrpl24 Zfp808 Exoc5 Aftph Tut1 Khdrbs3 Champ1 Zfp827 Mrpl45 Rcbtb1 Nolc1 Mipol1 Kmt5b Anp32e Wdr75 Ccdc47
Taf5l Ccm2 Zfp408 Tmem167 Rwdd1 Pitrm1 Slbp Mkks Dcaf11 Ints8 Wdr45 Tceanc Med24 Hnrnpl Hagh Kpna2 Dcaf15 Ccdc63 Hsd17b11 Rmnd1 Gk Utp23 Cnot4 Zbtb21 Spaca6
Hsd17b7 Gpc2 Vps35 Rpl11 Mospd2 Dnai7 Gm5444 Cldn4 Psmf1 Zfp958 Haus6 Vti1a H2ac18 Nrep Raph1 Narf Prrg2 Fbxo8 Znfx1 Wdr77 Tube1 Clns1a Ccdc66 Map2k2 Immp1l
Spg11 Rab40c Cyb5d1 Cc2d1b Nucks1 Fubp3 2410002F23Rik Kat6a Mbip Impa2 Pigc Mrpl11 Pcif1 Dtl Stag1 Cop1 Abcb1b Saal1 Gatad2a Mbtd1 Zfp868 Tbcd Diaph3 Rack1 Ccdc186
Xab2 Otud6b Pars2 Alkbh3 Cltc Camkmt Tbc1d17 Nsf Cstf2 Mzt2 Dmac1 Acin1 Nedd4 Dpy30 Cenpp BC024978 Washc5 Bbs1 Lsm14a Nmt1 Cyct Timm10 Exosc5 Dnaja1 Osbp
Cox15 Tmem209 Kdm6a Huwe1 Eftud2 Dnajc27 Rcc2 Hacd2 Wdr43 Ift70b Mrpl3 Brk1 Nrf1 Crem Tro Txnl4b Fam32a Dnaaf19 Prdm9 Arl16 Ctdp1 Supt5 Phb1 Mkrn1 Apip
Lipt2 Nmnat2 Sec14l2 Frmd6 Pomgnt1 Zfp976 Ehbp1 Mtr Get3 Mad2l1bp Alkbh1 Notch1 Sgk1 Kdm4d Zfp141 Cryzl1 Ndufa5 Sf3a1 Gm14410 Slc9b1 Mrps33 Klhl20 Hadhb Cdc50a Ndufb6
Rtel1 Epha7 Incenp Pdss2 Dynlt2b Pfdn5 Hnrnpul1 Shisa5 Kctd10 Uba6 Mzt1 Vps26a Fkbp2 Hspbap1 Tmco1 Ccdc57 Slmap Mageb16 Arpc1a Gas2 Fam8a1 Smad4 Mrpl48 Denr Cenpo
Atad1 Mt2 Uqcc4 Rps6kb1 Mrpl32 Gnpda2 Kdm1b Slc25a25 Ndufaf5 Nr1h2 Cnpy4 Med29 Ostc Gpsm2 Ywhae Ankhd1 Emc1 Gtpbp10 Gm16253 Sdhaf3 Kif11 Fau Rps9 Crbn Dmac2
Parp2 Ddhd2 Mon1b Ube2d2a Dbt Ubxn2b Supt4a Rpl4 Vmac Zcchc8 Cdk7 Akap9 Glmn Mphosph8 Eif3a Nampt Zup1 Coa4 Zwint Maoa Hadha Eif4e2 Nubpl Eef1akmt4 Ifitm2
Slc35f5 Smim10l1 Pxmp2 Ppp2r1a Mrnip Ddb1 Shcbp1 Taz Pdxdc1 Ssmem1 Slc25a1 Tmem106b Xkr6 Alg1 Ddb2 Dcph1 Manf Rsrp1 Myadm Tmem168 Fra10ac1 Ercc1 Akr1a1 Wbp2 Nrbf2
Tsacc Ep300 Polr3g Tbx3 Skic8 Bora Zfp513 Ankrd13c Oas1c Bche Mbd5 Uhrf1 Khsrp Tmem69 Yae1d1 Wdr48 Ube2v2 Wtap Psma2 Pigf Gtf3c3 Rabep1 Hnrnph2 Eif3e Rbx1
Atad5 Luc7l3 Fastkd5 Cdc25c Itpkc Ankrd16 Rps10 Mrps18c Umps Senp5 Prkdc Acly Rangrf Ppp2r5a Adprs Mettl25 Dzank1 Tmem143 Zfp760 Gosr2 Vps29 Wdtc1 Raly Idi1 Mat2a
Xkr5 Pcnx4 Zfp91 Ramacl Polr1e Sirt3 Usf2 Tmem123 Lmbrd2 Pkm Srfbp1 Ormdl1 Plxna3 Zfp39 Tpgs2 Ids Abl2 Sucla2 Rnps1 Coa8 Hnrnpf Art5 Esf1 Marf1 Topbp1
Manba Zfp867 Gm14418 Usp37 Gabpb1 Fnbp4 Gpn2 Baz1b Pafah1b1 Ing5 A2m Adtrp Zbtb24 Meiob Phf20 Ssr3 Serpini1 Ralbp1 Ubl4a Tomm22 Abitram Ubb Fuca2 Skic3 Neurl1a
Carhsp1 Zfp386 Wdr1 Rnf138 Aldh3a2 Hnrnpa0 Oga Srp72 Rpp40 Nxt2 Nsun5 Zfp40 Chd2 Nsun2 Pfkfb2 Pex1 Mad1l1 Stard6 Srsf1 Tbck Hscb Smurf2 Prcp Cdin1 Psmb6
Snw1 Kin Cep55 Zfp820 Poldip3 Slc39a7 Blmh Atg3 Fam120b Kif22 BC025920 Azin1 Atf2 Wdr41 Fabp3 Atp6v1a Rpl7 Zkscan14 Thap2 H2bc18 Zfp998 Hsf2 Bod1 Eif3c Als2
Map3k10 Thoc6 Ogt Lars2 Rbbp9 Mettl25b Lsm3 Nopchap1 Cenpn Rbpj Rpp25l Ccz1 Rab8a Ints14 Nudcd1 Cntnap2 Ints12 Gm10699 Cdc45 Srgap2 Haus3 Snx12 Zeb1 Mrpl47 Vamp4
Bap1 Nr0b1 Acad9 H2ac13 Serf2 Ctdspl2 Rwdd4a Gm21992 Cklf Cyb561a3 Scfd1 Drg1 Plekhm1 Tma16 Tspyl2 Med31 4930503L19Rik Mrfap1 Ppwd1 Sart1 Rpusd4 Pank4 Pip4p1 Arid1a Urm1
Rnf181 Zfp574 Rapgef6 Hsp90aa1 Tbc1d22a Gm43720 Plaa Rpl19 Cct8 Tpmt Ppip5k2 Rrp15 Gopc Mdc1 Trav4-3 Cth Uqcr10 Gcnt2 Ptpn2 Cul5 Ggnbp2 Slc25a32 Tecr Ppp1r8 Scpep1
Ube2t Rev1 Pum3 Casp3 Eif1a Unc50 Ccdc163 Srpra Aimp2 Hbp1 Wdr4 Atp6v1d Smc1a Gjb3 Heatr6 Ttc41 Mtmr2 Eef2kmt Pabir2 Cdca3 2610021A01Rik Fam120c 1110004F10Rik Kbtbd3 Fam91a1
Relch Tarbp2 Dusp4 Dst Gm2381 Kdm3a Wdr3 Thnsl1 Alg3 Rpap2 Fam135a Dhodh Med4 Rassf3 Zdhhc4 Qpctl Ascc2 Ilf2 Cetn4 Tsc1 H2bc9 Ctns Selenoh Ndufb5 Taok3
Terf2ip Utp18 H2ac23 Micu1 Mmachc Sulf2 Ggcx Eif5a Ribc1 Arpc5l Nup205 Cetn2 Snurf Spmip7 Polr2a Tspyl1 Myo9a Cmss1 Snrpd2 Hyou1 Gps2 Psmd5 Prps1 Oas1b Cep95
Ddx39a Zfp995 Pigo Elp1 Hmbox1 Asxl1 Tgfbrap1 Rpl39l Ttc14 Ccdc157 Elp4 Smpd4 Zng1 Alg10 Pef1 Atf7ip Selenof Ccnl1 Mcu Mims1 Ythdf3 Ndufb2 Slc25a12 Spata1 Selenos
Mrps9 Vps26b Ubr1 Zfp938 Trmt44 Imp3 Lztr1 Kdm4a Pet100 Pafah1b2 Lin54 Dhx30 Hnrnpa1 Tmem169 Kars1 Pde7a Slc25a17 Dhx8 Nbas Pigu Mettl8 Atp5if1 Ascc3 Timm23 B3gnt2
Jagn1 Dact3 Rala Zfp414 Vps37c Tspan31 Sf3b4 Helq Cited2 Ppp1r12c Tm2d3 Ddhd1 Stk38l Brix1 Rps26 Nploc4 Suv39h2 Fuz Fastkd2 Cox16 Mccc2 Anapc1 Ggact Mrpl51 Pabir1
Lsm8 Tcaim Rnf44 Ifrd1 Paip2b Tnrc6b Gpatch2l Sap30bp Lipt1 Ccnt1 Cdc20 Polr3f Kntc1 Hdhd5 Zfand5 Prrc2b Tor1aip2 Fam227b Actr6 Rad51 Tars1 Map2k3 U2af2 Edrf1 Plch1
Gmeb2 Stat3 Smc5 Olfm1 Naxd Insig2 Orc6 P4hb Raver1 Fut10 Brcc3 Rab18 Wwp1 Ppia Slc35a5 Endov Senp8 Spidr Ipo8 Supt3 Atp6ap2 Cdca8 Mtfr2 Ube3b Fam229b
Rbm18 Zfp106 Stx5a Tardbp Fbxl17 Dhrs7b Hexim2 Gpx1 Rpl7l1 Ndufaf7 Adss2 Myl12a Ndufa2 Smc4 Brwd3 Tdp2 Polr2j Cirsr Strada Lrrc28 Wrap53 Rad21 Ppid Pms2 Plekhf1
Ncapg Acsf3 Snrpd1 Hmgn2 Aamdc Pex7 Hspa8 Ehmt1 Mad2l1 Alg11 Prdx5 Stub1 Tbc1d14 Ing4 4930522L14Rik H2ac25 Atp5po Cdkal1 Htatsf1 Oser1 Slc25a39 Fam149b Ift80 Wdr55 Phf3
Tprn Sptlc2 Eed Tank Exosc2 Lmbr1 Cfl2 Supt7l Sf3b2 Nop16 Pdcd10 Cenpk Cdk5rap2 Pfdn6 Nkiras1 Bola2 Abcb7 Wdfy1 Wasl Ppp1r36dn Caprin1 Parl Nf2 Rps6ka2 Taf1c
Chaf1a Gm49486 Id2 Tubb4b Ranbp17 Tlcd2 Rps14 Hilpda Rbm39 Actr10 Sf3a3 Exo1 Mrpl9 Purb Mdh1b Csde1 G6pdx Ormdl2 Tmx3 Gtf2e2 Ndufa3 Idh3g Maskbp3 Dhx36 Gm14401
2210418O10Rik Usp53 Tomm7 Sdhaf4 Srek1ip1 Coa5 Thumpd2 Dglucy Gpank1 Klhdc9 Rdm1 Ly6e Ccnc Tti2 Zcchc17 Dcp1a Pum2 Kat14 Ubxn2a Terf1 Rpl13a Cyb561d1 Jun Atg13 Prpf4
Mettl4 Pcm1 Naa50 Fam168b Thoc1 Tmem94 Ip6k1 Cdpf1 Xrcc4 Fech Ncoa4 Ipp Scfd2 Mtf2 Tuba1c Micos13 Rsf1 Ccni Arhgap12 Mpv17l Pik3ca Rab6a Hddc2 Tefm Utp3
Zkscan5 Nup214 Gpatch8 Hook1 Atxn7l1 Katnb1 Zfp963 Gtf2f1 Ndufs1 Glyr1 Ly96 Serp1 Top2a Cul4a Ipo7 Mtrr Mrps21 Syngr4 Rpl22l1 Rpa3 Gpx4 Btbd8 Nfxl1 Poli Sarnp
Pign Pou5f1 Pogz Heatr3 Mrpl35 Prodh Inhca Rpl13 Fbxo28 Atp7b Cnot9 Gm28778 Tmem131l Syngr1 Tlcd1 Pigb H3c2 Ubap2 Fiz1 Mrpl22 Nelfa Cep72 Depdc1a Rpl32 Tatdn3
Zfp54 Ctsl Zic3 Slx4ip Hmmr Pitpnb Zfp687 Skap2 Eno4 Urod Mpv17 Myo9b Xpnpep3 Cdc23 Ndufa12 Zfp758 Nkrf Ckap2 Uqcrb Kctd20 Pik3r2 Cenpi Gpr155 B3galt6 Mapda
Aimp1 Psmc1 Pelp1 Haus1 Wdr62 Ulk1 A130057D12Rik Anapc15 Bckdha Prpsap1 Nsfl1c Apc Nfe2l2 Bag1 Galk2 Rbbp7 Dnajc24 Med15 Ddx55 Rars1 Sfxn4 Cab39l Tmem19 Gale Pfdn4
Mdh2 Gart Pbdc1 Exoc1 Ube2f Brd2 Tab3 Unk Trap1 Trnau1ap Apex1 Rad9b Kmt2a F8 Lrriq3 Numb Mbtps1 Utp25 Cfap52 Impact Zfas1 Usp1 Nop10 Mtx1 Ssu72
Krr1 Stx8 Epc1 Trit1 Cflar Gadd45b Eif4g2 Dhdh Serinc5 Rpl36a Xpo6 Vwa8 Eci1 Cdc123 Hycc2 Cmc4 Cic Ilk Bdkrb2 Pgap3 Vbp1 Zfp994 Tmx2 Rps29 Zfp972
Zbtb3 Gstcd Clvs2 Pisd Trp53inp1 Cabyr Ccndbp1 Thap7 Rpl27a Maged1 Nup88 Ndufc2 Spink10 Hsd17b12 Tuba1a Usp5 Akt1s1 Fxr1 Psip1 Ubn1 Hexim1 Sbds Siah1b Rpl36 Rnd3
Pdcl3 Ppil2 2310033P09Rik Arid4a Slirp Tubd1 Sesn3 Hsd17b10 Cenatac Hepacam2 Fam98b Cox5a Stag3 Arf4 Fbxo38 Rpl39 Dnajc11 Ap1g1 Farsb Hibch Zbtb6 Smn1 Spryd4 Fam50a Dynlrb1
H2ac15 Chchd5 Trir Ints6l Vma12 Phtf1 Slx1b Exosc4 Map10 Cmc2 Ccdc59 Kctd6 Zcchc7 Gm5617 Smim30 Mgrn1 Dhps Abhd11 Angel2 Dgcr8 Gtse1 Arhgap19 Timm21 Psmb3 Aasdh
Rps28 Nxt1 2210016L21Rik Aasdhppt Gm11116 Brpf1 Mbtps2 Wipi2 Fntb Rnf103 Maml1 Ccdc28a Zfp629 Eif2s3x Rac1 Cep44 Rps23rg1 Fastkd3 Rpf2 Rnh1 Cenpa Sparc Pou2f1 AW554918 Eif6
Guf1 Gtf2i D630036H23Rik Mis18bp1 Rnft1 Armc6 Uba5 Mapk7 Orai1 Fam151b Usp16 Nub1 Sars2 Fhl4 Idh1 Enkur Cse1l Tsc22d1 Slc35a3 Zmat2 Twf1 Nfkbil1 Btf3 Nup37 Calr3
Ube2a Isca1 Poldip2 Zbtb45 Igf2bp3 Sart3 Kri1 Gm28036 Gtf2b Cap1 Pcnp Zfp935 Coa7 Trmt10a Frg1 9530068E07Rik Rnf10 Isca2 Upf3a Srprb Larp4b Pml Gtf3c6 Pwp2 Arid2
Atp7a Mtg1 Pgd Rsl1 Dynlt1 Wdr37 Atxn10 G2e3 Mtcp1 Zcchc4 Cep104 Rad18 Rcc1 Tars2 Edc4 Slc35b1 Sh2b1 Psat1 Cacul1 Eif2a Wdr7 Phf8 Magohb H3c1 Smarcal1
Rsbn1 Dhcr7 Ckap5 Chmp2b Eps15l1 Mcm10 Trnt1 Thyn1 Arhgap35 Rnpc3 Wnk1 Rpl22 Gm19426 Mtmr12 Zgrf1 Polr3d Lrrc41 Schip1 Zfp936 Smim8 Taco1 Dlgap5 Atp6v0a1 Mydgf Otulin
Mid1ip1 Rad54b Cdc25a Zfp945 Prpf19 Lemd3 Pole4 Upf3b Ap3m1 Tuba1b Cct4 Rexo5 Malsu1 Mia2 Bach1 Wdr73 Thg1l Mnt Lamp1 Tfb1m Abhd10 Spag16 B4galt7 Iqck Wasf1
Aatf Xpc Map3k4 Ccnyl1 Hyls1 Golga7 Lrrc51 Tomm40 Lrif1 Slc39a6 Prelid1 Cfap300 Zfp952 Lrrc46 Herc2 Mzf1 Chuk Tex30 Mrps5 Telo2 Cops4 Dhx38 Tcim Hspe1 Usp48
Gtf2h5 Uba2 Glcci1 Wdr76 Arhgef17 Cpsf3 Plekhf2 Psma3 Ccnt2 Zfp598 Tial1 Tram1 Ddx27 Pten Yipf3 Nol8 Hdlbp Nuf2 Dennd2b Msto1 Ndufs8 Minpp1 Ncbp1 Rpl5 Spr
5730522E02Rik Uqcc2 Tmem138 Utp20 Chtf8 Fah Prepl Ctbs Mrps35 Creb3l2 Ccn1 Mafg Golgb1 Wdr25 Psmg3 Ercc6l Eif3h Zfp449 H2bc3 Cdnf Atp5pb Tomm20 Utp4 Ammecr1l Rps17
Tmem87b Cope Fbl Med6 Slc31a1 Polr1a Jtb Gm8113 Pwwp3b Clcn7 Setd5 Prpsap2 Pnp Ints13 Cpsf2 Dus3l Srsf6 Akirin2 Use1 Wac Slain2 Lin52 Lrrc1 Bcas2 Anapc7
H2ac11 Zfyve26 Mrpl12 Sqstm1 Insig1 Rmi1 Fam53c Zfp65 Kdm5b Cox18 Sec14l1 Anapc16 Prss48 Lamp2 Fmr1 Fbxo47 H3-3a Xaf1 Gm14408 Gle1 Ndufc1 Bbs12 Abraxas1 Cdkn2d Dcun1d4
Arfgap1 Yy2 Acp6 Dolk Mcts1 Wdr19 Vac14 Mrps11 Atp6v1h Phf7 Isy1 Lman1 Polr3b C1d Gm10549 D2hgdh Gpatch4 Map2k7 Spns1 Rpl10l Slc4a1ap Pask Ndufs4 Nop2 Zfp563
Akr1e1 Lyrm4 Lrp6 Dnase1l1 Srd5a3 Spcs2 Mfap1a Rif1 Phactr4 Zfp960 Rtcb Sdr39u1 Gng5 Smarca4 Fkbp1a Papolg Pmm2 Zfand2a Rad51ap1 Swsap1 Prim1 Cip2a Cdc7 Nek4 Zmat5
Tpi1 Taf6l Recql5 Dbp Mterf3 Fbxo45 Sgo1 Rbm48 Nup153 Jmjd8 Acp2 Ech1 Zfp619 Sft2d1 Vps11 St13 Tmem263 Ik Hspa5 Sat1 Fbxo48 Urgcp Sgo2 Gramd1a Efcab12
Pjvk Snrnp40 Pikfyve Pole Etfdh Zfp706 Hs2st1 Gid4 Lcmt2 Ercc6 Mms19 Chst3 Lmbrd1 Trim35 Abhd12 Hirip3 Akap1 Rabgap1 Snrpa Gins1 Ndc80 Vps50 Uqcc1 Rps23 Cnbp
Zdhhc6 H2bc7 Abhd4 Gtf2e1 Fundc2 Srsf10 Ola1 Cwf19l1 Arl14ep 4933408J17Rik Anapc13 Dnajc2 Bet1 Fbxo27 Ndufb10 Ap4m1 Ankrd10 Setd3 Dohh Mllt10 Hrob Tyw1 Copa Sting1 Nadk2
Neil1 4930558K02Rik Sdad1 Ctnnd1 AI987944 Gm20517 2310009B15Rik Cog4 Selenok Zfp286 Dbf4 Slc12a6 Zfp580 2010109A12Rik Zkscan3 Gm49342 Pakap Ubox5 Trmt10c Hs1bp3 Dcun1d5 Snrpc Prmt5 Uqcrh Ttc1
Wars1 Hspd1 Dph7 Rigi Zbtb20 Shc1 Uba3 Cobl Rxfp2 Grpel2 Maea Rps3 Sin3b Grcc10 Txnrd1 Zbtb37 Mettl3 Serinc1 Gsta4 Tnks2 Adi1 Pet117 Ss18 AA474408 Dcaf8
Pdk4 Immt Scamp4 Lrpprc Churc1 Tmbim4 Psma1 Zscan26 Ece2 Nsmce2 Zfp397 Pard3 Fgfr1op2 Rbm4 Mcm8 Hmgn1 Zmpste24 Ints3 Foxred1 Snupn Nsun6 Psmc6 Snrnp27 Tm2d1 Tex9
Fars2 Mblac2 Nup35 Atf1 Ints1 Washc3 Rex1bd Lyrm2 Eri2 Iba57 Bmpr1a Tpk1 Helb Zswim3 Sec13 Mrpl33 Nbdy Ndufa7 Gm20422 Micos10 Trip11 Ercc3 Heatr1 Thumpd3 Nr1d1
Srebf2 Opa1 Alyref2 Bbs10 Slc35e2 Emg1 Gm29427 Lactb2 Zc3h18 Rbbp5 Eef1a1 Ahi1 Lias Qtrt2 4930550C14Rik Aplp2 Parp16 Homer1 Gtf2a1 Zfp523 Traf7 Prkrip1 Ccnb1 Arhgef10 Slc61a1
Mettl17 Ddx46 Napg Eno1 Cdan1 Itch Clcn5 Atp2c1 Psmg2 Patz1 Rps19bp1 Nelfb Ndufs2 Wdr83 Tceal9 Nup210 Mri1 Birc6 Arl1 Mga Mrpl55 Ncbp2as2 Prorp Tex19.1 Fis1
Npc2 Mapk6 Snrpb Sfpq Pick1 Ndufa10 Cep76 Hnrnpc Fnip2 Tspan14 Pigv Hus1 Ndufs3 Mat2b Mob1a Dbr1 Zfp661 Capzb Acap2 Usp34 Smim11 Elp2 Syvn1 Zfp655 Msl2
Ankrd42 Grpel1 Ferry3 Ncapg2 Vps41 Rsrc2 Phf14 Abhd18 Heatr5a Zfp94 Rap2c Pdcd4 Zfp932 Micu2 Rrp8 Ccdc191 Fdft1 Npc1 Mettl16 Stil Klf9 Sirt6 Gucy1a2 Sh3yl1 Cwc15
Surf6 Ice1 Nsun4 Ccdc86 Zfp1004 Tjp2 Zscan12 Rbis Wars2 Btg1 Tmem256 Hnrnpk Gbe1 Zmym6 Trmt11 Mus81 Cox6c Hgs Higd1a Mpzl1 Esco1 Rpl6 Adat3 B230307C23Rik Tasp1
Atp6v1b2 Acad8 Ice2 Cyb5r1 Arl6ip1 Uap1l1 Mrpl43 Pdzd11 Ambra1 Sec23ip Magoh Mgst3 Mrpl37 Leng8 Mrpl13 Chordc1 Ankrd24 Gfm1 Ttc5 Carf Nudt5 Pdcl Grk6 Syn3 Odf2l
Tmed7 Slc2a3 Tiprl Tmem183a Gla Cdc26 Med20 Cops7a Garin5a Arxes1 Relb Paics Katna1 Ubxn4 Mrpl54 B4galt1 Itfg1 Tgds Aire Ruvbl1 Gapdh Kpna1 Cstf1 Ppie Ubac2
Clp1 Bag5 Nono Rps3a1 Ebag9 Chd9 Atg7 Tent4b Rabggta Cntrob Polr2e Nectin3 Supv3l1 Rbm15 Iars1 Krcc1 Zfp944 Wdr46 Cr1l Antkmt Cdca5 Snd1 Cd151 Map3k3 Zfp764l1
Pkp2 Rpl21 Atg101 Gm14443 Msh3 Mrpl16 Ufd1 Tsnaxip1 Fancf Ppp3cb Spry2 Atp6v0c Rbm27 Hsf2bp Gm10778 Fbxl3 Ccng1 Rnf26 Acp1 Copz1 Ect2 U2af1l4 Ints9 Ptpa Taf6
Kif18b Mlst8 Wipf2 Rexo4 Mta3 Slc20a1 Hdac6 Uhmk1 Rnmt Syt11 Nelfcd Rbm8a Septin2 Atf6 Ptma Inpp5d Nptn Rnf6 Mkrn3 Tpp2 Rspry1 Rnf113a1 Cep162 Fibp Pik3c3
Wdr74 Psmb5 Supt16 Sqle Pola2 Arxes2 Cyb5rl Nap1l4 Rpl10 Zfp946 Ptcd3 Mpzl3 Ganab Nanp Tubb2b Cdca7 Cox17 Mgat4b Cenpu Dyrk1a Ascc1 Ddrgk1 Mcph1 Stard3nl Ywhag
Rpl37 2010315B03Rik Ddx10 Rnf13 Pdia6 Yes1 Dpy19l3 Osgep Akap13 Ncbp2 Cdc42se2 Phkg2 Wdr12 Psph Raf1 Exosc10 B2m Eif2ak3 Nup188 Pmpcb Wapl Itsn1 Tbc1d10b Mrpl49 Hectd3
Mpdu1 Timm17a Focad Rsrc1 Rnf220 Slc16a1 Tfg Ctc1 Yipf6 Ubr4 Cnpy1 Fam133b Slc25a36 Ubqln2 Cdk5rap1 Kdm5c Cox7a2 Itgb1bp1 Zfp438 Ensa Paf1 Kbtbd4
